Organism: Rattus norvegicus
Source: Rat Genome Database Pathway Ontology annotations
Evidence codes: IEA electronic annotation

Genes annotated directly: IEA from KEGG (31):
- Apoa1 (apolipoprotein A1)
- F2rl1 (F2R like trypsin receptor 1)
- Fas (Fas cell surface death receptor)
- Faslg (Fas ligand)
- Gnaq (G protein subunit alpha q)
- Hba-a1 (hemoglobin alpha, adult chain 1)
- Hbb-b1 (hemoglobin, beta adult major chain)
- Hbb-bs (hemoglobin, beta adult s chain)
- Icam1 (intercellular adhesion molecule 1)
- Ido1 (indoleamine 2,3-dioxygenase 1)
- Ido2 (indoleamine 2,3-dioxygenase 2)
- Ifng (interferon gamma)
- Il10 (interleukin 10)
- Il12a (interleukin 12A)
- Il12b (interleukin 12B)
- Il18 (interleukin 18)
- Il1b (interleukin 1 beta)
- Il6 (interleukin 6)
- Myd88 (MYD88, innate immune signal transduction adaptor)
- Plcb1 (phospholipase C beta 1)
- Plcb2 (phospholipase C, beta 2)
- Plcb3 (phospholipase C beta 3)
- Plcb4 (phospholipase C, beta 4)
- Prkca (protein kinase C, alpha)
- Prkcb (protein kinase C, beta)
- Prkcg (protein kinase C, gamma)
- Sele (selectin E)
- Thop1 (thimet oligopeptidase 1)
- Tlr9 (toll-like receptor 9)
- Tnf (tumor necrosis factor)
- Vcam1 (vascular cell adhesion molecule 1)

Pathway: sleeping sickness pathway
Trypanosoma brucei, a protozoan parasite, is the causative agent of sleeping sickness, also known as the African trypanosomiasis, as its vector is the tsetse fly common to sub-Saharan Africa. Several pro-inflammatory cytokines are overactivated. The neurological damage the infection causes is irreversible and the disease is fatal.
Identifier: PW:0001049
Synonyms: African sleeping sickness pathway; African trypanosomiasis pathway; Trypanosoma brucei infection pathway
Parent terms: is a trypanosomiasis pathway
